Organism: Homo sapiens
Source: Probes & Drugs

Targets (5):
- ALDH1A1 (aldehyde dehydrogenase 1 family member A1): biochemical pActivity 4.72
- L3MBTL1 (L3MBTL histone methyl-lysine binding protein 1): biochemical pActivity 4.4
- NPSR1 (neuropeptide S receptor 1): biochemical pActivity 4.6
- PTPN11 (protein tyrosine phosphatase non-receptor type 11): biochemical pActivity 4.95
- TGR: biochemical pActivity 6.2

Compound: WAY-330807
